Organism: Homo sapiens
Source: ChEA3 tissue library, muscle
Content: genes co-expressed with the factor in samples of this tissue

Co-expressed genes (300):
THAP6, ZNF527, ETFBKMT, MTO1, MTPAP, YAF2, DMAC2L, PCDHB1, C17orf75, AMN1, PSMG4, DRC8, PXMP4, MTFMT, NUBPL, CCDC91, FAM227B, YIPF4, MRPL48, FBXO48, ZNHIT3, SH2D3A, ZBTB25, DHODH, SLC13A5,
APOOL, TTC7B, YIPF6, USP8, L2HGDH, SAG, GDPGP1, FUT1, METTL2B, ACTR3B, SLC25A45, LRRC28, FRA10AC1, NKAP, ASPA, SPRYD4, COA1, RP11-231P20.2, ZNF835, TMEM192, AK9, PTGR2, TCF23, ZNF383, NR1I3,
GADL1, TM2D3, TMEM116, MCPH1, GPR155, RNFT2, RRP15, XPNPEP3, DPH6, TAF8, MRRF, RPS6KA5, HINFP, TCEANC2, RIC3, CTD-2521M24.4, HYKK, ZNF546, NQO2, AC136289.1, ZNF713, ZNF397, ZNF506, TPD52L1, GPLD1,
SLC35E3, HYPK, GEMIN6, NCMAP, RP11-111M22.2, ABHD1, ACSL6, PDZD7, UBXN2A, DBT, CASP10, KIN, C15orf40, TUBGCP4, TMEM182, COX18, ZNF26, ASCC1, OPA3, ZC3H12D, ZNF774, INO80C, ZNF493, SMIM8, AKR1B15,
MRPS5, RNF125, TAMM41, CA5A, NUDT6, GRM6, ZNF793, ZNF891, CMC2, EFCAB11, DLEU1, GABPB2, FYB2, RSKR, HCAR1, UPB1, FAM221A, BKGD, ZNF674, CDKL3, PIGP, DNAJC24, LYRM7, ZNF554, MRNIP,
UTP11, ZNG1A, LRTOMT, RASGRP3, MYO15A, CCL22, STK3, DNAJB7, ZNF585A, P2RX5-TAX1BP3, ABHD18, IKZF3, LRRC57, CARD8, LINS1, CATSPER2, NUDT9, YWHAQP5, MPLKIP, PPP5D1P, RPS6KL1, RP11-307A17.2, SCLY, METTL8, GPALPP1,
SV2B, KIR3DX1, MARVELD3, MMAA, GTPBP10, SLC27A5, OLA1P2, ZBTB8B, PUS10, PAAF1, RP11-386I23.1, SPINK9, ELOC, RHD, ZNF19, ME2, HEMK2, MEIOC, THAP5, PTCD2, AC073065.3, OR7D2, TCEANC, ZNF843, USP15,
CRPPA, CNDP1, ZBTB8A, TMEM236, ZNF101, DNAAF1, PCBD2, PGM5P2, IL23R, ACADSB, TOGARAM2, ZNF70, RP11-617J18.1, CCDC30, MCF2L2, CHST12, NMNAT1, SLC26A8, ZNF7, ZNF100, CTD-2554C21.2, C12orf60, RAD51C, HDIP1, NDUFA9,
FGF13, HLA-DQA1, SAR1B, NUDT19, WHAMMP2, VENTXP4, CREG2, PYHIN1, NPFFR1, MED9, SSTR2, ZNF571, ABCC9, CYP4F8, FAM47E, AC024560.3, BORCS8, PLEKHD1, ZNF620, CAPS2, SLC4A1AP, CCDC171, CYP1A2, RP11-362F19.2, GIN1,
CATSPERG, RAB21, MIA2, MTHFD2L, MTND4P30, MRO, ZNF429, IBA57, SPN, AL354828.1, NOPCHAP1, MAPKAPK5, ZNF273, CCL28, TRUB2, GSTO2, NANOG, C2orf81, ZNF716, IL12RB1, ATG10, TPK1, ZNF480, CD226, COA7,
SEC14L3, PDE6A, DET1, UBE3D, ZFP14, METTL21A, SLFN12L, GOSR1, ZNF280D, CFAP68, LY9, RBM28, RP5-1000K24.2, WNT9B, SPIB, NIBAN3, GLB1L3, SLC5A5, C4BPB, FAM228B, ZNF445, SHPRH, RPP14, RPAP2, SPATA6L,
FHIT, SCIN, CMSS1, CNR2, DTWD2, MYORG, USHBP1, ZNF169, NDUFAF5, TMC2, ANKUB1, KIF6, PNPLA4, POC1B, TSPAN10, THUMPD1, AC000367.1, WDR31, RP11-809N15.3, RP11-44F14.1, C12orf76, TUBD1, LGI1, ORC4, BCAS3

Transcription factor: ZC3H8 (zinc finger CCCH-type containing 8)
